Organism: Homo sapiens
Source: miEAA, NPInter mature

microRNAs (27):
hsa-miR-1183 hsa-miR-124-3p hsa-miR-1258 hsa-miR-182-3p hsa-miR-202-3p hsa-miR-20b-3p hsa-miR-29a-3p hsa-miR-29b-2-5p hsa-miR-3152-3p hsa-miR-3159 hsa-miR-3161 hsa-miR-34b-3p hsa-miR-374b-3p hsa-miR-4257 hsa-miR-448 hsa-miR-450b-3p hsa-miR-452-3p hsa-miR-499a-3p hsa-miR-506-3p hsa-miR-568 hsa-miR-577 hsa-miR-579-3p hsa-miR-581 hsa-miR-651-5p hsa-miR-664a-3p
hsa-miR-888-3p hsa-miR-944

microRNA set: ANO5
